Organism: Bos taurus
Source: Gene Ontology annotations
Aspect: cellular component
Evidence codes: IBA biological aspect of ancestor; IEA electronic annotation; ISS sequence or structural similarity

Genes annotated directly (4):
- CRNKL1 (crooked neck pre-mRNA splicing factor 1): part of, IBA; IEA
- EFTUD2 (elongation factor Tu GTP binding domain containing 2): part of, ISS; IBA; IEA
- RBM22 (RNA binding motif protein 22): part of, IBA; IEA
- SNRPB (small nuclear ribonucleoprotein polypeptides B and B1): part of, IEA; ISS

Genes annotated directly: part of, IEA (15):
- AQR (aquarius intron-binding spliceosomal factor)
- CACTIN (cactin, spliceosome C complex subunit)
- CASC3 (CASC3 exon junction complex subunit)
- CDC40 (cell division cycle 40)
- DHX8 (DEAH-box helicase 8)
- EIF4A3 (eukaryotic translation initiation factor 4A3)
- FAM32A (family with sequence similarity 32 member A)
- MAGOH (mago homolog, exon junction complex subunit)
- NKAP (NFKB activating protein)
- PRPF19 (pre-mRNA processing factor 19)
- SNRNP200 (small nuclear ribonucleoprotein U5 subunit 200)
- SNRNP40 (small nuclear ribonucleoprotein U5 subunit 40)
- SNRPB2 (small nuclear ribonucleoprotein polypeptide B2)
- SYF2 (SYF2 pre-mRNA splicing factor)
- XAB2 (XPA binding protein 2)

Genes annotated directly: part of, ISS (6):
- PPIE (peptidylprolyl isomerase E)
- PPIL1 (peptidylprolyl isomerase like 1)
- SNRPD1 (small nuclear ribonucleoprotein D1 polypeptide)
- SNRPE (small nuclear ribonucleoprotein polypeptide E)
- SNRPF (small nuclear ribonucleoprotein polypeptide F)
- SNRPG (small nuclear ribonucleoprotein polypeptide G)

Genes annotated directly: part of, ISS; IEA (5):
- SNRPD2 (small nuclear ribonucleoprotein D2 polypeptide)
- SNW1 (SNW domain containing 1)
- CDC5L (cell division cycle 5 like)
- CWC15 (CWC15 spliceosome associated protein homolog)
- PLRG1 (pleiotropic regulator 1)

GO term: U2-type catalytic step 2 spliceosome
A spliceosomal complex that contains the U2, U5 and U6 snRNPs bound to a splicing intermediate in which the first catalytic cleavage of the 5' splice site has occurred. The precise subunit composition differs significantly from that of the catalytic step 1, or activated, spliceosome, and includes many proteins in addition to those found in the U2, U5 and U6 snRNPs.
Identifier: GO:0071007
Synonyms: major catalytic step 2 spliceosome
Parent terms: is a U2-type spliceosomal complex; is a catalytic step 2 spliceosome
